Organism: Bos taurus
Source: Gene Ontology annotations
Aspect: molecular function
Evidence codes: IBA biological aspect of ancestor; IEA electronic annotation; ISS sequence or structural similarity

Genes annotated directly (2):
- NTMT2: enables, IBA; IEA
- NTMT1: enables, IEA; IBA; ISS

GO term: N-terminal protein N-methyltransferase activity
Catalysis of the transfer of a methyl group from S-adenosyl-L-methionine (AdoMet) to the alpha-amino group of the N-terminal amino or imino acid residue of a protein substrate. For example, yeast Tae1p and mammalian family member METTL11A preferentially modify the N-terminal residue of substrates with the N-terminal sequence X-Pro-Lys, where X can be Pro, Ala, or Ser.
Identifier: GO:0071885
Parent terms: is a protein methyltransferase activity; is a S-adenosylmethionine-dependent methyltransferase activity
